Organism: Xenopus laevis
Source: Alliance of Genome Resources disease annotations
Evidence codes: IEA electronic annotation

Associated genes (2):
- chmp4b.L (charged multivesicular body protein 4B L homeolog): implicated via orthology, IEA based on CHMP4B (Hsa)
- chmp4b.S (charged multivesicular body protein 4B S homeolog): implicated via orthology, IEA based on CHMP4B (Hsa)

Disease: cataract 31 multiple types
A cataract that has material basis in heterozygous mutation in the CHMP4B gene on chromosome 20q11.
Identifier: DOID:0110265
Synonyms: CHMP4B-RELATED DISORDER; CPP3; CTPP3; CTRCT31; posterior polar cataract 3
Parent terms: is a autosomal dominant disease; is a cataract
